# outer mitochondrial membrane organization

Organism: Saccharomyces cerevisiae S288C
Source: Gene Ontology annotations
Aspect: biological process
Evidence codes: IEA electronic annotation

A process that is carried out at the cellular level which results in the assembly, arrangement of constituent parts, or disassembly of the mitochondrial outer membrane.

Genes annotated directly (1):
- MCO6 (Mco6p): involved in, IEA

Further genes annotated to more specific terms (22):
- DJP1 (Djp1p)
- FZO1 (mitofusin)
- MDM10 (Mdm10p)
- MDM12 (ERMES complex subunit MDM12)
- MGM1 (dynamin-related GTPase MGM1)
- MIM1 (Mim1p)
- MIM2 (Mim2p)
- MMM1 (ERMES complex subunit MMM1)
- SAM35 (SAM complex subunit SAM35)
- SAM37 (SAM complex subunit SAM37)
- SAM50 (SAM complex subunit SAM50)
- TIM10 (protein transporter TIM10)
- TIM9 (protein transporter TIM9)
- TOM20 (TOM complex receptor protein TOM20)
- TOM22 (Tom22p)
- TOM40 (TOM complex pore protein TOM40)
- TOM5 (Tom5p)
- TOM6 (Tom6p)
- TOM7 (Tom7p)
- TOM70 (protein channel TOM70)
- UBC8 (E2 ubiquitin-conjugating protein UBC8)
- UGO1 (mitofusin complex protein UGO1)

Identifier: GO:0007008
Synonyms: outer mitochondrial membrane organisation
Parent terms: is a mitochondrial membrane organization
Child terms with annotated genes: protein insertion into mitochondrial outer membrane (18); mitochondrial outer membrane translocase complex assembly (11); mitochondrial outer membrane fusion (3)
